male germline cyst
Drosophila melanogaster, FlyBase phenotype annotations (phenotypic class, or the anatomical structure affected)

Unit of spermatogenic differentiation consisting of a pair of cyst cells enclosing the developing germline cells.

Identifier: FBbt:00007136
Parent terms: is a germline cyst; is a male-specific anatomical entity; part of testis
Child terms with annotated genes: cyst cell of testis (17); spermatocyte cyst (148); spermatid cyst (347); spermatogonial cyst (24)
Further genes annotated only to more specific terms: 430

Genes whose perturbation gives this phenotype (9):
- bam (bag of marbles): bam<Δ86> (somatic clone, spermatogenesis) PMID:9334284
- bgcn (benign gonial cell neoplasm): bgcn<QS2> (somatic clone, spermatogenesis) PMID:9334284
- Fam92 (Fam92): Fam92<1> PMID:31821146
- HBS1 (HBS1): HBS1<1> PMID:30824860
- mei-P26 (meiotic P26): mei-P26<mfs1> PMID:23122292
- pelo (pelota): pelo<PA13> PMID:30824860; pelo<PB60> PMID:30824860
- put (punt): put<135> (somatic clone, spermatogenesis) PMID:9334286
- shn (schnurri): shn<3.3> (somatic clone, spermatogenesis) PMID:9334286; shn<7.1> (somatic clone, spermatogenesis) PMID:9334286
- Strip (Striatin interacting protein): Strip<jam> (third instar larval stage) PMID:31164352
